# AREB3 binding targets

Organism: Arabidopsis thaliana
Source: Plant Cistrome DAP-seq (O'Malley et al. 2016)
Assay: DAP-seq on PCR-amplified, unmethylated leaf genomic DNA
Peaks: 1818
Target rule: peak summit from 1,000 bp upstream to 200 bp downstream of the gene start

Genes with a peak near their start (1187):
ORA47, AT3G06590, CPK15, VPS41, AT5G63700, AT1G74730, AT1G71840, RPC14, GH3.1, AT5G65260, AT1G20230, AT4G09500, BAG1, AT5G15510, AT1G11480, AT3G05700, BUG22, AT1G73920, ATCSA-1, CSP3, AT2G40120, AT2G27340, MYB105, AT3G17250, ATK1,
AT5G10990, AT1G18320, AT4G05071, AT1G53163, CS26, AT2G28940, SKIP1, ABCG1, WNK6, AT2G31130, NAC032, AT4G12680, SUC1, AT5G57100, NFU1, HCEF1, AT2G31271, ANTR2, AT1G61240, AT2G44660, AT3G29720, ABCI21, PSB27, SYN2, AT1G52347,
AOX1A, AT1G03050, AT4G18920, GSTU9, PPa2, AT1G43770, CW9, MAPKKK14, AT4G16155, AT1G04320, AT5G65166, AT3G53668, p24beta2, AT4G34630, ADH1, SKP2B, AT4G37480, AT1G63880, AT4G02940, AT5G06970, AT1G11230, BEH2, AT4G38410, AT2G38740, AT1G52325,
AT1G52905, DML2, AT1G02816, AT2G21960, PRR5, AT1G21510, SYP73, GUN5, AT3G22968, CRD1, BBX29, PRR9, ERF8, GRP2B, RPL27, bZIP5, AT5G41050, AT5G01881, FLC, PFA-DSP3, GBF3, AT4G33540, AT4G14490, AT4G17560, AT4G33625,
AT4G30830, CDF2, SEC22, RBCS3B, EMB3126, GPX8, AT5G66050, CYCT1;2, AT5G25100, AT1G19650, AT3G01860, AT4G31510, DRT112, AT5G47180, AT4G09620, PSBO1, ADK, AT5G67140, UMAMIT11, AT5G43550, EMB2766, AT2G43120, AT5G61190, AT4G00840, OTP81,
AT4G01860, NF-YB5, AT4G26450, AT5G10340, AT4G38060, AT4G33980, RPS15AD, SKP2A, AT4G37895, AT1G77220, AT3G46450, AT3G62110, VTI1B, AT1G44000, AT1G24580, AT1G63860, AT3G14870, ATTPPA, LBD41, AT1G33590, Lhca5, TPC1, AT5G58150, AT1G51400, AT5G47380,
AT4G15120, BAM4, AT2G36571, TET3, EMB3147, AKR4C10, HSA32, AT3G13670, AT3G03790, AT3G31910, AQI, AT5G11090, IDH-V, AT1G20940, SPD1, AT4G38940, AT1G27670, AT1G03040, AT1G70949, RGF6, AT2G19320, MIR165a, AT3G51250, LON2, TBL27,
AT3G48515, AT5G43100, RMA2, AT1G49330, AT5G42050, AT3G58440, COL4, AT3G48390, PSBP-1, AT5G43770, TZP, Lhca6, AT5G18850, AT1G72190, AT1G76440, Cpn60beta3, FMO, LHCB6, AT1G21790, AT4G30620, TLP-3, Phox3, AT2G05430, AT1G30630, AT1G29310,
AT1G63290, SOL1, AT5G59990, GAPCP-1, AT4G13245, NF-YC9, AT5G61820, AT2G37780, AT1G18770, AT1G21326, RIBA2, LTP3, AT5G53490, AT5G18910, AT2G21300, AT5G06980, TOM2A, AT4G25580, APPR6, WRKY35, AT4G01670, AS1, AT5G64970, GALS2, AT5G46380,
NAC089, ATS3, ALDH6B2, BGLU43, AT2G47720, DHAR3, PUB24, AT2G42220, ACX2, MIPS2, RKP, AT5G24980, AT3G22970, AT5G02090, AT1G74929, PIF4, AT1G21440, TSPO, AT1G70480, AT5G54970, KNAT4, AT1G78020, AT1G69570, HGO, AT1G21940,
PEX22, AT4G01883, LPPepsilon1, SMO1-2, AT3G13980, AT1G23440, GI, AT3G10510, PSBR, AK-HSDH I, KLCR2, AT1G23710, AT2G37240, TET2, HCF244, AT3G15251, CYP97B3, AT2G46520, AtS40-3, AT1G52600, CRR3, AT2G38905, AT4G19550, AT5G64780, AT5G24810,
AT3G56050, UP6, AT2G14710, PAA2, SKIP6, AT2G18876, AT1G47980, SAC8, ZKT, DEAR2, AT2G29628, AT2G34460, AT1G78230, MPC, AT2G01422, ASP3, CLH1, ORP1C, CDT1B, AT4G14622, AT5G47190, AT4G21310, LPA3, AT3G53650, CID6,
NAC069, AT2G28200, AT4G10970, HIT3, AT1G19680, FdC2, SLK2, UPL4, AT1G61065, AT4G30630, PUB9, PRN, AT1G64618, AT1G33600, AT5G66650, AGL21, AT1G04500, ARA12, AT3G62590, AT1G15730, AT3G51200, AT1G34420, AT5G50136, AT5G39535, MCCA,
ECP63, WRKY8, AT2G41870, AT3G61826, AT4G01130, DREB2C, HTB9, PABN1, GolS2, AT5G55040, AT1G70780, G2484-1, BES1, AT3G01850, DJ1B, SDC, AT2G17680, AT5G11700, AT2G21030, AT1G64065, AT4G27657, AT3G10415, AT5G14500, AT4G09432, AT5G25240,
PRF5, ERD2, BUB3.1, MIR172b, U2AF35B, LACS8, AT1G04501, AT2G22080, AT1G62420, AT1G52618, KAI2, AT4G38401, CEJ1, EXL4, AT1G80230, AT5G10070, AT3G14330, AT5G62420, ABF3, AT5G53270, AT3G61260, AT5G15950, SPHK1, AT5G24940, AT5G40660,
AT5G40945, AT1G15180, AT5G04000, ASG4, POR C, AT1G77370, AT1G75090, KIN2, AT3G63070, SK21, AT1G29870, AT5G56100, AT1G79630, AT3G16175, AT3G18860, MTP11, PIRL4, UNE18, AT1G27480, GRP2, AT4G24480, NTMC2T6.2, AT3G20170, AT2G27330, AT1G64385,
BAM1, AT1G76450, AT3G53670, AT4G16550, GR1, UMAMIT9, AT4G14620, TMAC2, STY17, AT2G42750, TBP2, AT1G77810, AT5G28060, scpl17, AT5G55950, AT2G32020, AT5G23470, AT5G64710, AT1G75770, AT1G47970, PP2-A15, AT1G62181, AT3G54130, AT5G17750, AT5G44060,
AT1G68300, NAC2, GAMMA-VPE, EXPA2, RVE2, MYB102, SDG11, AT2G25270, SDH2-3, AT4G30500, HCF109, AT4G17540, AT2G14510, AT5G06220, AT5G64850, AT3G24190, AT5G18340, BRXL4, AT4G05070, ISU1, AT1G15740, PSAE-1, AT2G33180, AT2G25430, AT3G63480,
AT5G52430, AT1G76290, AT3G25880, AT5G59960, TIR1, AT2G26380, AT2G34990, AT3G11395, ERD14, PDC2, ECA4, YSL6, NAC053, Hrd1B, RBL, CAMBP25, AT5G10190, AT4G35850, CRF3, SS3, AT5G52420, AT3G52110, BOA, FUT4, HHP3,
PYR4, AT4G07950, CGLD27, AT1G75730, AT5G23890, EXLA2, AT5G27238, AT2G34450, TAPX, AT2G31790, AT1G23040, AT5G46390, AT5G42570, AT1G53025, AT4G25660, AT3G18362, CAP1, AT5G24155, AT3G53400, AT1G75620, LDOX, AT3G28430, AT5G02950, AT1G27990, AT1G27930,
AT2G32315, AT3G19340, AFP3, CNX1, AT4G09060, AT3G15548, TIM10, TAF14, AT1G16290, NAD-ME2, NCED9, AT4G03340, AT4G01880, AT4G01865, TRFL3, AT4G31340, AT5G15500, LSF1, MTHSC70-2, AT1G07210, SULTR1;2, AT2G43480, AT3G23080, NDF5, AT3G06570,
SCPL49, XTH7, SUC2, CPA, BOR5, AT1G71710, AT1G73050, MCM10, AT1G08170, AT5G59330, PSBQA, STP14, SDR5, IWS1, AT5G59080, NOL, HTB11, AT3G14595, GLX1, AT2G48030, AT5G41060, AT5G45700, MIR825, AT4G30060, AT3G29305,
AT5G16110, AT1G64470, BAK1, MAF3, AT1G69890, CPR5, AT1G80850, MPK20, PSBO2, ACT12, ATH13, VAMP712, AT4G32750, AT4G00085, SYTA, ATOEP16-2, AT1G68440, MDAR1, HB17, AT5G66810, iqd32, AT5G51110, PCAP1, AT1G50732, AT1G07080,
WIP2, NYE1, HA11, AT1G28820, AT2G27590, AT1G77480, DMC1, GSTU1, EPC1, AT2G36030, FD1, AT2G01580, AT2G17590, AGO1, AT2G18240, SHV3, AT2G47740, AT5G45745, AT1G33610, AT2G18340, ftsh7, CAD5, AT5G45840, AT3G12320, AT3G01570,
AT2G46290, PI4K GAMMA 7, PPD1, AT1G70950, AT1G70782, RLP1, AT5G18320, AT5G58160, PSAH2, AT4G21926, AE7, ALDH3I1, PDAT, AT5G14370, AT1G12600, AT4G08240, AT1G28530, AT5G05220, AT3G18950, AT2G37660, AT5G46870, AT5G40800, PLPB, MEF20, AT3G50380,
AT3G57540, AT1G26665, AT5G02940, AT1G53400, AT4G25672, WCRKC2, AT2G36630, TPPG, REN1, IBR5, AT3G19035, AT2G21040, ATAF1, AT5G24970, AT5G63380, SD3, AT3G12210, AT1G20970, AT3G50690, ABCF2, AT5G47070, ATLP-1, PTAC16, AT1G16740, AGP2,
PDV1, AT4G19190, ASG1, AT2G46787, MKK10, AT1G27000, AT2G43390, AT1G28540, CALS5, AT1G52615, BAG2, AT5G57230, AT5G18920, SDG14, TRM5, AT1G04420, SQS1, AT5G15948, AT2G18540, DIN10, AT5G63190, CLS, AT3G15550, YLMG2, ABCB21,
AT1G18270, FDH, MS5, RBCS1A, HON5, AT3G58140, AT1G52590, LHCB2.3, AT4G25670, AT3G53040, AT3G06750, CYSA, AT2G39950, AT1G71350, AT5G18450, AT5G47020, MAN7, AT4G29950, AT3G61690, AT3G29310, AT3G48510, AT3G51890, ETP1, AT1G13820, NHX3,
AT1G14205, IRX14, AT1G67700, MSRB1, AT1G67785, CYCP2;1, AT5G13100, PSBTN, AT1G16790, PRK, GAPCP-2, AT5G19390, GSTL3, MAPKKK18, AT3G25160, AT1G10350, AT2G36580, AT2G41190, AT4G09750, AT5G21940, AT3G51470, AT2G40600, CPI1, AT3G53402, AT1G28830,
AT1G19210, TOC132, BBX27, PDIL1-3, SIP2, AT5G40670, AT2G19210, AT4G33550, CAX7, AT5G51340, AGY1, AT3G24180, AT3G27025, AT4G14500, TROL, AT3G20340, CP12-1, KUP3, AT1G12570, AT4G39700, AT1G72510, COL5, RHC1A, TRP1, AT1G21770,
NAC019, AT2G22241, AT5G64980, AT5G43830, AT1G15320, GLYI4, AT4G00700, AtLEA4-1, AT3G14340, PTF1, AT4G32105, AT5G66568, ACR8, LBD4, AT1G18773, AT1G68650, AT5G02580, AT3G09550, AT5G10745, COR413-PM1, AT4G32760, AT1G03030, IRX9-L, VAB1, AT5G04090,
AT1G78910, AT2G40350, WNK3, UGP1, PUM18, AT5G10740, AT4G20250, AT5G45690, SRG3, TKL, EMB975, PSI-P, AT1G78995, AT5G61530, SEC61 BETA, S6K2, AT1G28395, AT2G45910, ERF4, AT5G15853, AT3G51360, AT2G37480, MPK15, AT5G57790, APR2,
AT3G14067, AT1G19840, PSB29, PETE1, AT5G65120, WRKY51, AT5G49540, AT2G28730, MYB116, AT5G57610, AT1G52220, AT1G22600, NF-YA1, ZFHD1, NDB3, AT1G22750, IDD1, NUDX25, AT2G24440, AT5G48610, EX1, AT3G60540, AT4G02005, AT2G25460, AT1G27470,
AT5G64790, AT1G76020, AT5G66340, AT3G15357, ACR6, GLN1;5, AAP7, AT1G54095, AT5G01260, GEA6, SDF2, FKF1, RPN12b, AT5G48655, AT1G02670, STY8, AT1G15175, TPPH, AT4G30780, ATSDI1, AT1G07590, DAL1, AT4G29960, ENODL11, AT1G15330,
MC4, PI4K GAMMA 4, HPR, VHP2;2, AT4G36700, NTL8, AT2G40860, AT3G11560, AT2G15695, AT3G15250, DDL, AT1G03520, AT1G61370, SK20, AT1G18310, ROPGEF6, AT5G39350, RHD1, AT5G24580, AT2G45630, MT1A, AT1G54200, AT3G50910, AT2G01023, AT1G19140,
SFH12, AT5G09940, GPX6, AT4G03150, TOC1, ICR1, TIC, AT1G19394, CESA1, AT3G01572, c-NAD-MDH1, AT3G05193, AT1G72820, AT5G55070, MEB2, AT3G56320, AT4G11570, PSRP5, MYB3, AT3G05460, AT3G29075, AT5G16120, FBS1, AT2G46170, AT5G37910,
AT2G21720, SRF2, AT1G26690, PYRB, GIF3, SmD3, AT4G38700, AT2G41710, AT3G59580, AT5G44860, AT3G53640, AT3G26910, Y14, AT5G61520, GBF2, AT5G61830, AT3G21781, AT1G49952, ETC1, PAO3, AT4G34840, EDL3, AT5G07090, AT3G56920, AT1G15830,
AT4G38810, PSAE-2, MRL1, AT1G07030, HON4, AT5G01075, AT4G03100, AT2G37478, AT1G19396, AT3G18170, AT1G77770, AT5G47550, APS1, RSH3, XT2, AT1G27150, AT5G45740, XTH6, CRK41, AT5G23280, RIBA3, AT5G67460, AT4G00040, ABCF5, HIRA,
AT3G06670, HA3, AT3G11770, AT5G01850, U3D, GolS3, CYTC-2, UVR3, AT2G43240, P58IPK, COR27, AMY3, BRU6, AT5G42680, BBX19, AT3G58450, AT4G10730, TIM17-1, UNE5, AT2G36200, SIP3, ERF15, AT1G20225, AT1G02660, PEX12,
AT3G59200, AT2G28990, AT4G33080, AT5G66053, AT5G16375, CLT1, ABI5, UNE11, AT5G44310, GBF1, AT2G08986, AT3G13310, AT5G35450, ABIL1, AT3G56580, SYP43, AT4G36600, AT5G55640, CAC1, RAB28, PSY1, AT5G47420, AT3G07250, AT4G16630, AT3G49140,
AT2G36632, AAE14, AT1G14345, HCA2, AT1G01240, AT1G11880, AT2G37650, ENDO5, SBPASE, AT5G02430, AFP2, YCF37, AT5G67410, AT4G25620, AT4G33560, AT5G02960, AT5G66660, SAR1B, AT2G19940, AT5G27760, AT3G57970, AT2G24360, NYC1, AT1G53560, HVA22B,
ARO2, HCF136, SNRK2.7, AT3G24780, AT4G39838, BZIP60, GH9B16, AT5G52960, AT1G52343, AT4G29905, ABCC5, AT1G75800, scpl1, AT5G64910, AT3G56330, ALG3, AT5G59740, AAE17, RAB1A, AT1G55365, AT3G51990, AT5G66580, ETFQO, AT1G31150, NPR3,
MAP18, AAE3, AT1G10090, ECIP1, AT1G67792, AT4G13530, AT2G47780, DAW1, AT5G24820, AT4G40011, FLR1, AT5G49700, GolS10, RD20, ATG8G, SEP3, AT4G30490, AT2G46300, AT2G32320, AT4G15470, AT3G06868, BGLU25, SUC5, ACYB-2, AT4G11560,
AT3G51000, AT5G50230, KUP5, G3Pp4, CRY3, PIN4, CALS1, AT3G60690, MIPS1, AT3G49796, AT2G39870, RAB1C, WOX5, AT3G07150, AT1G04560, AT4G04690, RVE1, PSB28, AT2G39865, DUF6, AT1G27420, PIMT2, GBSS1, PSAH-1, AT4G14720,
AT3G51980, LPAT5, AT5G52950, RPL23AA, GSTF8, AT5G10980, PGR5-LIKE A, AT3G27870, ABCG25, AT3G27680, AT5G16500, AT5G47400, AT5G05250, AT3G27360, SWI1, SAG20, PRR3, HEME2, AT2G47390, BBD1, AT2G37870, CYCB2;3, AT2G42950, AT4G38950, LHCA1,
AT3G27250, AT4G13010, AGT2, LEJ2, RABA1c, AT1G09520, CNI1, SHL1, AT3G18350, AT5G10080, AT2G47710, PRA1.A3, AT3G46020, PSBP-2, AT2G45820, AT5G15570, AT4G31330, RABA4a, AT1G07870, FBS3, CIPK16, AT1G79780, AT1G19000, AT3G59052, AT3G18360,
AT2G20250, AT1G13640, SS1, AT4G37220, AT5G03285, AT4G32480, AT1G59950, AT1G24530, AT3G56370, ALP, EMB1025, MAPKKK16, scpl20, SBE2.1, FBP, CIPK12, AT1G73875, CH1, BBX28, AT1G30640, AK-HSDH II, UBC16, ACR1, AT2G13720, AIR12,
AT2G21130, AT4G24100, UMAMIT2, AT4G21930, AT1G21680, AT5G54300, AT5G58800, THIC, AT2G19310, AT3G62260, AT5G50140, AT4G22592

Family: bZIP
Product: ABA-responsive element binding protein 3
GEO sample: GSM1925772
